Organism: Mus musculus
Source: Rat Genome Database disease ontology annotations
Evidence codes: IAGP association of genotype and phenotype; IEP expression pattern; IMP mutant phenotype; ISO sequence orthology

Genes annotated directly (125):
- Actb (actin, beta): ISO from ClinVar PMID:25741868
- Actn1 (actinin, alpha 1): ISO from ClinVar PMID:25741868
- Acvrl1 (activin A receptor, type II-like 1): ISO from ClinVar PMID:20501893
- Adamts13 (ADAM metallopeptidase with thrombospondin type 1 motif 13): ISO from ClinVar PMID:21676167 | ameliorates, ISO PMID:41915891
- Ago1 (argonaute RISC catalytic subunit 1): ISO from ClinVar PMID:25741868
- Agrn (agrin): ISO from ClinVar PMID:25741868
- Alb (albumin): ISO from CTD PMID:6734075
- Ankrd11 (ankyrin repeat domain 11): ISO from ClinVar PMID:25741868
- Ankrd26 (ankyrin repeat domain 26): ISO from ClinVar PMID:21211618
- Ap3b1 (adaptor-related protein complex 3, beta 1 subunit): ISO from ClinVar PMID:25741868
- Aspg (asparaginase): ISO from CTD PMID:2187653
- Brip1 (BRCA1 interacting protein C-terminal helicase 1): ISO PMID:15613547
- Cbl (Cbl proto-oncogene): ISO from ClinVar PMID:19387008
- Ccl2 (C-C motif chemokine ligand 2): ISO PMID:20414371
- Cd36 (CD36 molecule): ISO from ClinVar PMID:25741868
- Cd40lg (CD40 ligand): treatment, IMP PMID:11865192
- Cd46 (CD46 antigen, complement regulatory protein): ISO from ClinVar PMID:25741868
- Cdan1 (codanin 1): ISO from ClinVar PMID:25741868
- Cdc42 (cell division cycle 42): ISO from ClinVar PMID:25741868
- Cfi (complement component factor i): ISO from ClinVar PMID:25741868
- Chek2 (checkpoint kinase 2): ISO from ClinVar PMID:10617473
- Col5a1 (collagen, type V, alpha 1): ISO from ClinVar PMID:28492532
- Csf2 (colony stimulating factor 2 (granulocyte-macrophage)): ISO from CTD PMID:8297739
- Csf3 (colony stimulating factor 3 (granulocyte)): ISO from CTD PMID:12085204
- Cycs (cytochrome c, somatic): ISO from CTD PMID:18345000; ISO from ClinVar PMID:18345000; ISO PMID:18345000
- Dgke (diacylglycerol kinase, epsilon): ISO from ClinVar PMID:23274426
- Efl1 (elongation factor like GTPase 1): ISO from ClinVar PMID:25741868
- Eif2s3x (eukaryotic translation initiation factor 2, subunit 3, structural gene X-linked): ISO from ClinVar PMID:25741868
- Elmo2 (engulfment and cell motility 2): ISO from ClinVar PMID:25741868
- Ephb4 (Eph receptor B4): ISO from ClinVar PMID:25741868
- Epo (erythropoietin): ISO from CTD PMID:8260696
- Etv6 (ets variant 6): ISO from ClinVar PMID:15806161; ISO from CTD PMID:25581430
- F10 (coagulation factor X): ISO from ClinVar PMID:12028042
- F5 (coagulation factor V): ISO from ClinVar PMID:25741868
- F7 (coagulation factor VII): treatment, ISO PMID:19175492
- Fah (fumarylacetoacetate hydrolase): ISO from ClinVar PMID:11278491
- Fas (Fas cell surface death receptor): ISO from ClinVar PMID:18948840
- Fbn2 (fibrillin 2): ISO from ClinVar PMID:17576681
- Fcgr3 (Fc receptor, IgG, low affinity III): ISO PMID:10201963; ISO PMID:8772238
- Fga (fibrinogen alpha chain): ISO from ClinVar PMID:28492532 | treatment, ISO PMID:2005585
- Fli1 (Fli1 proto-oncogene, ETS transcription factor): ISO PMID:15232614; ISO from ClinVar PMID:25741868
- Flna (filamin, alpha): ISO from ClinVar PMID:18414213
- Fra10ac1 (FRA10A associated CGG repeat 1): ISO from ClinVar PMID:25741868
- Gata1 (GATA binding protein 1): IAGP from MouseDO; IAGP PMID:16966598; ISO from ClinVar PMID:11418466; 1 more
- Gata6 (GATA binding protein 6): ISO from ClinVar PMID:25741868
- Gba1 (glucosylceramidase beta 1): ISO from ClinVar PMID:10079102
- Gfi1b (growth factor independent 1B): ISO from ClinVar PMID:25741868
- Gne (glucosamine (UDP-N-acetyl)-2-epimerase/N-acetylmannosamine kinase): ISO from ClinVar PMID:25741868
- Gp1ba (glycoprotein 1b, alpha polypeptide): IMP PMID:11001906; ISO from ClinVar PMID:10089893
- Gp1bb (glycoprotein Ib, beta polypeptide): ISO from CTD PMID:15213848
- Gp6 (glycoprotein 6 platelet): ISO from ClinVar PMID:19549989
- Gp9 (glycoprotein 9 platelet): ISO from ClinVar; ISO from CTD PMID:15225244
- H2-Q1 (histocompatibility 2, Q region locus 1): ISO from CTD PMID:3459889
- Hk1 (hexokinase 1): ISO from ClinVar PMID:25741868
- Ifna2 (interferon alpha 2): ISO from CTD PMID:10520005
- Ifnl2 (interferon lambda 2): treatment, ISO PMID:24304453
- Ifnl3 (interferon lambda 3): treatment, ISO PMID:24304453
- Ikzf1 (IKAROS family zinc finger 1): ISO from ClinVar PMID:25741868
- Ikzf5 (IKAROS family zinc finger 5): ISO from ClinVar PMID:25741868
- Il10 (interleukin 10): ISO PMID:11091188 | severity, ISO PMID:25128199
- Il1b (interleukin 1 beta): treatment, ISO PMID:1331350
- Il3 (interleukin 3): ISO from CTD PMID:8202718
- Il6 (interleukin 6): severity, ISO PMID:25128199
- Itga2 (integrin alpha 2): ISO PMID:22133274
- Itga2b (integrin alpha 2b): ISO from ClinVar PMID:12008952; ISO from CTD PMID:15225244; ISO PMID:21454453
- Itgb3 (integrin beta 3): ISO from CTD PMID:15225244; ISO from ClinVar PMID:16080610; ISO PMID:19336737
- Itpa (inosine triphosphatase (nucleoside triphosphate pyrophosphatase)): ISO from CTD PMID:18662289 | treatment, ISO PMID:24519039
- Kcnv2 (potassium channel, subfamily V, member 2): ISO from ClinVar PMID:17896311
- Kras (Kras proto-oncogene, GTPase): ISO from ClinVar PMID:20147967
- Lig4 (ligase IV, DNA, ATP-dependent): ISO from ClinVar PMID:11779494
- Lpin2 (lipin 2): ISO from ClinVar PMID:17576681
- Lrba (LPS-responsive beige-like anchor): ISO from ClinVar PMID:25741868
- Magel2 (MAGE family member L2): ISO from ClinVar PMID:25741868
- Mastl (microtubule associated serine/threonine kinase-like): ISO PMID:12890928; ISO from ClinVar PMID:25741868
- Mbl2 (mannose-binding lectin (protein C) 2): susceptibility, ISO PMID:18361938
- Mecom (MDS1 and EVI1 complex locus): ISO from ClinVar PMID:25741868
- Med12 (mediator complex subunit 12): ISO from ClinVar PMID:25741868
- Mpl (Mpl proto-oncogene, thrombopoietin receptor): IMP PMID:8630375; ISO PMID:10077649; ISO PMID:12209520; 2 more | ameliorates, ISO PMID:32841939
- Mthfr (methylenetetrahydrofolate reductase): ISO from CTD PMID:19391036; ISO PMID:23498762; ISO from ClinVar PMID:25741868
- Myh9 (myosin, heavy polypeptide 9, non-muscle): ISO PMID:10973259; ISO from ClinVar PMID:25741868
- Nbn (nibrin): ISO from ClinVar PMID:25741868
- Nf1 (neurofibromin 1): ISO from ClinVar PMID:11292340
- Nsd1 (nuclear receptor-binding SET-domain protein 1): ISO from ClinVar PMID:12464997
- Nsd2 (nuclear receptor binding SET domain protein 2): ISO from ClinVar PMID:23823660
- P2ry12 (purinergic receptor P2Y, G-protein coupled 12): IMP PMID:21652673
- Pecam1 (platelet/endothelial cell adhesion molecule 1): ISO from CTD PMID:10848805
- Pf4 (platelet factor 4): ISO from CTD PMID:10381515
- Pkd1 (polycystin 1, transient receptor potential channel interacting): ISO from ClinVar PMID:25741868
- Plcb2 (phospholipase C, beta 2): ISO from ClinVar PMID:25741868
- Pola1 (polymerase (DNA directed), alpha 1): ISO from ClinVar PMID:25741868
- Ppp1cb (protein phosphatase 1 catalytic subunit beta): ISO from ClinVar PMID:25741868
- Prf1 (perforin 1 (pore forming protein)): ISO from ClinVar PMID:25741868
- Ptpn11 (protein tyrosine phosphatase, non-receptor type 11): ISO from ClinVar PMID:11992261
- Rbm8a (RNA binding motif protein 8a): ISO from ClinVar PMID:25741868
- Rhog (ras homolog family member G): ISO from ClinVar PMID:9614181
- Rps6ka3 (ribosomal protein S6 kinase A3): ISO from ClinVar PMID:25741868
- Runx1 (runt related transcription factor 1): IMP PMID:15784726; ISO from ClinVar PMID:18723428
- Rybp (RING1 and YY1 binding protein): ISO from ClinVar PMID:25741868
- Scn2a (sodium channel, voltage-gated, type II, alpha): ISO from ClinVar PMID:28492532
- Set (SET nuclear proto-oncogene): ISO from ClinVar PMID:25741868
- Slc4a1 (solute carrier family 4 (anion exchanger), member 1): IEP PMID:22279059
- Slfn14 (schlafen 14): ISO from ClinVar PMID:25741868
- Smc1a (structural maintenance of chromosomes 1A): ISO from ClinVar PMID:25741868
- Smpd1 (sphingomyelin phosphodiesterase 1, acid lysosomal): ISO from ClinVar PMID:15221801
- Sparc (secreted acidic cysteine rich glycoprotein): ISO from CTD PMID:27725143
- Spop (speckle-type BTB/POZ protein): ISO from ClinVar PMID:25741868
- Spta1 (spectrin alpha, erythrocytic 1): ISO from ClinVar PMID:25741868
- Src (src proto-oncogene, non-receptor tyrosine kinase): ISO from ClinVar PMID:25741868
- Stat1 (signal transducer and activator of transcription 1): ISO from ClinVar PMID:25741868
- Stat3 (signal transducer and activator of transcription 3): ISO from ClinVar PMID:24797340
- Tbxa2r (thromboxane A2 receptor): IMP PMID:2528013
- Tcirg1 (T cell, immune regulator 1, ATPase, H+ transporting, lysosomal V0 protein A3): ISO from ClinVar PMID:10888887
- Tgfb1 (transforming growth factor, beta 1): IEP PMID:22134166
- Thpo (thrombopoietin): ISO from ClinVar PMID:25741868
- Tnf (tumor necrosis factor): ISO PMID:16987073 | severity, ISO PMID:25128199
- Tnfrsf10b (tumor necrosis factor receptor superfamily, member 10b): ISO from CTD PMID:19652058
- Tspear (thrombospondin type laminin G domain and EAR repeats): ISO from ClinVar PMID:22678063
- Tubb1 (tubulin, beta 1 class VI): ISO from ClinVar PMID:24777453
- Tyr (tyrosinase): ISO from ClinVar PMID:19865097
- Uba1 (ubiquitin-like modifier activating enzyme 1): ISO from ClinVar PMID:25741868
- Vwf (Von Willebrand factor): ISO from ClinVar PMID:12649144
- Was (Wiskott-Aldrich syndrome): ISO from ClinVar PMID:11167787
- Wdr1 (WD repeat domain 1): ISO from CTD PMID:17515402
- Xdh (xanthine dehydrogenase): ISO from CTD PMID:2510358
- Zcchc8 (zinc finger, CCHC domain containing 8): ISO from ClinVar PMID:25741868

Genes annotated directly: ISO from ClinVar (7):
Dhx34, Dhfr, Kmt2a, Rai1, Kmt2d, Sh2d1a, Elovl4

Shown not to apply (2):
- Cycs : no association, ISO PMID:19172527
- Mthfr : no association, ISO PMID:23498762

Further genes annotated to more specific terms (79):
- Cfhr1 (complement factor H-related 1)
- Thbd (thrombomodulin)
- Mpig6b (megakaryocyte and platelet inhibitory receptor G6b)
- Mmachc (methylmalonic aciduria cblC type, with homocystinuria)
- Cpb2 (carboxypeptidase B2)
- Ccl3 (C-C motif chemokine ligand 3)
- Cd40 (CD40 antigen)
- Dnmt3b (DNA methyltransferase 3B)
- Smarcal1 (SNF2 related chromatin remodeling ATPase like 1)
- Tmem67 (transmembrane protein 67)
- Slc35a2 (solute carrier family 35 (UDP-galactose transporter), member A2)
- Ap4m1 (adaptor-related protein complex AP-4, mu 1)
- Gstt1 (glutathione S-transferase, theta 1)
- Cfhr2 (complement factor H-related 2)
- Nos3 (nitric oxide synthase 3, endothelial cell)
- Dnmt3a (DNA methyltransferase 3A)
- Nphp4 (nephronophthisis 4 (juvenile) homolog (human))
- Fcgr4 (Fc receptor, IgG, low affinity IV)
- Dpyd (dihydropyrimidine dehydrogenase)
- Gale (galactose-4-epimerase, UDP)
- Nfkb1 (nuclear factor of kappa light polypeptide gene enhancer in B cells 1, p105)
- Col4a3 (collagen, type IV, alpha 3)
- Il1a (interleukin 1 alpha)
- C3 (complement component 3)
- Cfh (complement component factor h)
- Sall4 (spalt like transcription factor 4)
- Baat (bile acid-Coenzyme A: amino acid N-acyltransferase)
- Pla2g7 (phospholipase A2, group VII (platelet-activating factor acetylhydrolase, plasma))
- Dbr1 (debranching RNA lariats 1)
- Fgg (fibrinogen gamma chain)
- Il1rn (interleukin 1 receptor antagonist)
- Il4 (interleukin 4)
- Hp (haptoglobin)
- H2-Ab1 (histocompatibility 2, class II antigen A, beta 1)
- Nos2 (nitric oxide synthase 2, inducible)
- Mir130a (microRNA 130a)
- Socs1 (suppressor of cytokine signaling 1)
- H2-Eb1 (histocompatibility 2, class II antigen E beta)
- Rap1b (RAS related protein 1b)
- Col4a4 (collagen, type IV, alpha 4)
- Fcgr2b (Fc receptor, IgG, low affinity IIb)
- Stt3b (STT3, subunit of the oligosaccharyltransferase complex, homolog B (S. cerevisiae))
- Hoxa11 (homeobox A11)
- Vegfa (vascular endothelial growth factor A)
- Dock8 (dedicator of cytokinesis 8)
- Mir409 (microRNA 409)
- Abcc2 (ATP-binding cassette, sub-family C member 2)
- Il2 (interleukin 2)
- Proc (protein C)
- C1galt1c1 (C1GALT1-specific chaperone 1)
- Nqo1 (NAD(P)H dehydrogenase, quinone 1)
- Col4a5 (collagen, type IV, alpha 5)
- Fyb1 (FYN binding protein 1)
- Agxt (alanine-glyoxylate aminotransferase)
- Il1rl1 (interleukin 1 receptor-like 1)
- Ptpn22 (protein tyrosine phosphatase, non-receptor type 22 (lymphoid))
- Tuba8 (tubulin, alpha 8)
- Ptprj (protein tyrosine phosphatase receptor type J)
- C3ar1 (complement component 3a receptor 1)
- Pla2r1 (phospholipase A2 receptor 1)
- Cfb (complement factor B)
- Tfpi (tissue factor pathway inhibitor)
- C2 (complement C2)
- Plat (plasminogen activator, tissue)
- F3 (coagulation factor III, tissue factor)
- Fos (Fos proto-oncogene, AP-1 transcription factor subunit)
- Cav1 (caveolin 1, caveolae protein)
- Tnfrsf13b (tumor necrosis factor receptor superfamily, member 13b)
- Tsen2 (tRNA splicing endonuclease subunit 2)
- Fgf2 (fibroblast growth factor 2)
- Cd86 (CD86 antigen)
- F2 (coagulation factor II)
- Zrsr2 (zinc finger (CCCH type), RNA binding motif and serine/arginine rich 2)
- Tpp2 (tripeptidyl peptidase II)
- Kif15 (kinesin family member 15)
- Lamb2 (laminin, beta 2)
- Cldn16 (claudin 16)
- Gstm1 (glutathione S-transferase, mu 1)
- Il18 (interleukin 18)

Disease: thrombocytopenia
A blood platelet disease that is characterized by low a platelet count in the blood.
Identifier: DOID:1588
Synonyms: thrombocytopenias; thrombopenia; thrombopenias
Parent terms: is a blood platelet disease
Child terms with annotated genes: MYH-9 related disease (3); congenital disorder of glycosylation Ix (1); congenital amegakaryocytic thrombocytopenia (2); platelet-type bleeding disorder 9 (1); platelet-type bleeding disorder 17 (1); platelet-type bleeding disorder 15 (2); IVIC syndrome (1); Jacobsen Syndrome (1); X-linked thrombocytopenia with beta-thalassemia (1); acquired thrombocytopenia (10); thrombocytopenia-absent radius syndrome (1); thrombocytopenia due to platelet alloimmunization (5); Evans' syndrome (1); Thrombotic Microangiopathies (95); Thrombocytopenia 1 (2); Thrombocytopenia, Anemia, and Myelofibrosis (1); Radioulnar Synostosis with Amegakaryocytic Thrombocytopenia (3); Thrombocytopenia 3 (1); Thrombocytopenia 2 (2); X-Linked Thrombocytopenia, with or without Dyserythropoietic Anemia (2); Isolated Macrothrombocytopenia (2); Thrombocytopenia 6 (1); X-Linked Thrombocytopenia, Intermittent (1); Thrombocytopenia 12 (1); Thrombocytopenia 5 (2); Giant Platelet Syndrome with Thrombocytopenia (1); Thrombocytopenia 9 (1); THROMBOCYTOPENIA 13 (1); Takenouchi-Kosaki Syndrome (1); Kasabach-Merritt Syndrome (1); Thrombocytopenia 11 (1); Braddock Carey Syndrome (1); Thrombocytopenia 10 (1); Thrombocytopenia 7 (2); Thrombocytopenia 4 (1); Thrombocytopenia 8 (1); XEROSIS AND GROWTH FAILURE WITH IMMUNE AND PULMONARY DYSFUNCTION SYNDROME (1)
